Organism: Danio rerio
Source: FishEnrichr library GO Biological Process 2018
Set type: genes annotated to a Gene Ontology biological process

Genes (53):
- fbxo5 (F-box protein 5)
- pimr68 (Pim proto-oncogene, serine/threonine kinase, related 68)
- pimr80 (Pim proto-oncogene, serine/threonine kinase, related 80)
- pimr78 (Pim proto-oncogene, serine/threonine kinase, related 78)
- pimr66 (Pim proto-oncogene, serine/threonine kinase, related 66)
- ccnd2b (cyclin D2, b)
- pimr88 (Pim proto-oncogene, serine/threonine kinase, related 88)
- map2k7 (mitogen-activated protein kinase kinase 7)
- map2k4b (mitogen-activated protein kinase kinase 4b)
- cdc26 (cell division cycle 26 homolog)
- pimr58 (Pim proto-oncogene, serine/threonine kinase, related 58)
- ccnd2a (cyclin D2, a)
- lin9 (lin-9 DREAM MuvB core complex component)
- pimr105 (Pim proto-oncogene, serine/threonine kinase, related 105)
- pimr109 (Pim proto-oncogene, serine/threonine kinase, related 109)
- pimr67 (Pim proto-oncogene, serine/threonine kinase, related 67)
- si:dkey-8e10
- LOC100333446 (serine/threonine-protein kinase pim-2-like)
- pimr201 (Pim proto-oncogene, serine/threonine kinase, related 201)
- slka (STE20-like kinase a)
- pimr85 (Pim proto-oncogene, serine/threonine kinase, related 85)
- pimr106 (Pim proto-oncogene, serine/threonine kinase, related 106)
- cdk5rap3 (CDK5 regulatory subunit associated protein 3)
- pimr65 (Pim proto-oncogene, serine/threonine kinase, related 65)
- map2k2b (mitogen-activated protein kinase kinase 2b)
- map2k4a (mitogen-activated protein kinase kinase 4a)
- pimr59 (Pim proto-oncogene, serine/threonine kinase, related 59)
- si:zfos-2326c3
- tsc1b (TSC complex subunit 1b)
- pimr209 (Pim proto-oncogene, serine/threonine kinase, related 209)
- pimr70 (Pim proto-oncogene, serine/threonine kinase, related 70)
- pimr76 (Pim proto-oncogene, serine/threonine kinase, related 76)
- pimr79 (Pim proto-oncogene, serine/threonine kinase, related 79)
- sbk3 (SH3 domain binding kinase family, member 3)
- map2k6 (mitogen-activated protein kinase kinase 6)
- pimr60 (Pim proto-oncogene, serine/threonine kinase, related 60)
- slkb (STE20-like kinase b)
- map3k19 (mitogen-activated protein kinase kinase kinase 19)
- pimr75 (Pim proto-oncogene, serine/threonine kinase, related 75)
- pimr69 (Pim proto-oncogene, serine/threonine kinase, related 69)
- pimr212 (Pim proto-oncogene, serine/threonine kinase, related 212)
- pimr214 (Pim proto-oncogene, serine/threonine kinase, related 214)
- phactr4b (phosphatase and actin regulator 4b)
- pimr82 (Pim proto-oncogene, serine/threonine kinase, related 82)
- pimr83 (Pim proto-oncogene, serine/threonine kinase, related 83)
- map2k2a (mitogen-activated protein kinase kinase 2a)
- si:ch211-57m13
- pimr63 (Pim proto-oncogene, serine/threonine kinase, related 63)
- pimr108 (Pim proto-oncogene, serine/threonine kinase, related 108)
- pimr64 (Pim proto-oncogene, serine/threonine kinase, related 64)
- phactr4a (phosphatase and actin regulator 4a)
- LOC568866 (serine/threonine-protein kinase pim-1-like)
- tsc1a (TSC complex subunit 1a)

Gene set: rbl1
